Gene list: GOBP_PRIMITIVE_ERYTHROCYTE_DIFFERENTIATION
Species: Mus musculus
Database: MSigDB 2026.2.Mm, GO biological process
Description: primitive erythrocyte differentiation
Exact source: GO:0060319

Members (8):
Hscb, Vegfa, Gata2, Gata1, Zfpm1, Ldb1, Kdm1a, Cdan1
